Organism: Homo sapiens
Source: Enrichr library Rummagene signatures
Set type: gene sets mined from supplementary tables of open-access papers
Resource: https://rummagene.com/

Labelled down (53):
ABL2, AGPAT4, AJUBA, ANKRD52, ATP8B1, BMP4, CACNB4, CBL, CIC, COL3A1, CYP1B1, DSEL, EPHA2, ETS1, FGFR1, GLCCI1, HIVEP1, HMGA1, IRS1, ITGB8, KCNIP2, KLF5, MDGA1, MEX3B, NAB2,
NFIB, NHSL3, PAWR, PCDHGB2, PEG10, PELI1, PPP3R1, PPT2, PRKCD, RAB11FIP4, RBMS2, RDH10, SERTAD2, SGSH, SH3BP4, SLC38A1, SLC40A1, SLC9A5, SOX4, TGIF2, THBS1, TPPP3, TUBB3, VCL, ZBTB10,
ZNF566, ZNF711, ZSWIM6

Gene list: PMC8186667-Table 1.XLSX-miRNA And Their Target Genes-Down-Regulated miRNAs And Their Target Genes
Study: PMC8186667
